Naja oxiana: curated Gene Ontology annotations
Source: UniProt-GOA
Evidence codes: EXP inferred from experiment; ISS sequence or structural similarity

extracellular region (cellular component, GO:0005576)
- P0DI91 (L-amino-acid oxidase): located in, EXP PMID:18294891
- Q9PS34 (Cytotoxin Vc-5): located in, EXP PMID:1334625
- P01441 (Cytotoxin 2): located in, EXP PMID:4435217
- P01382 (Alpha-elapitoxin-Nno2a): located in, EXP PMID:4411932
- P01427 (Short neurotoxin 1): located in, EXP PMID:4850498

L-amino-acid oxidase activity (molecular function, GO:0001716)
- P0DI91: enables, EXP PMID:18294891

L-phenylalaine oxidase activity (molecular function, GO:0106329)
- P0DI91: enables, EXP PMID:18294891

acetylcholinesterase activity (molecular function, GO:0003990)
- ACHE (Acetylcholinesterase): enables, ISS
